# ZNF121 (zinc finger protein 121)

Organism: Homo sapiens
Source: ChEA3 tissue library, ovary
Content: genes co-expressed with the factor in samples of this tissue

Co-expressed genes (300):
RP11-271C24.3, SMIM8, RP11-334E6.2, RDH8, RP11-211A18.2, SDCBPP1, HSPD1P9, SYT14P1, PTMAP6, MTND1P29, HSP90AB7P, RP11-457K10.2, RP11-420H19.2, RP11-795H16.2, RP11-351I21.7, TRBVA, ZRSR2P1, CTD-2593A12.4, RP3-437C15.1, DUSP11, RPL22P11, ST13P20, ALG14, FAM90A22, ZNF736,
TRBV5-2, OR5AP2, KLHL38, DPPA2P4, NPHP1, AC006116.22, RP11-2H8.4, HMGB3P27, RP11-687F6.4, CPQ, NMNAT1P5, SLC24A2, NANOGP1, RPL19P18, ZNF564, RP5-1198O20.5, NAT8, CTD-2013N17.1, HSPE1P10, AMER3, RPS6P2, RPL5P14, ACMSD, LTV1P1, ZNF559-ZNF177,
AC006427.2, LA16C-60G3.8, RP11-185N2.1, ARHGAP42P4, MTND5P28, GFAP, SETP9, AC005822.1, TMEM170A, PABPC1P11, CTD-2012J19.1, RP11-535M15.2, RP11-357G3.2, ZNF480, RNF5P1, RP11-266K4.1, ZYG11B, FMO8P, RASSF9, ZNF43, BANF2, AC005251.3, IFT56, LEP, STMN4,
SP1, LRRN4CL, GAN, FAM184A, RP11-894J14.5, ZNF440, PCDHGB6, EXOC1, SNX25P1, SPATA6L, PRELID2, AC073264.10, RPL7P54, ZNF681, ALG1L6P, CFAP418, RNPC3, FRG2C, MTCO1P22, DNAJC17, CTAGE9, AC004945.1, MTX2, BRAFP1, ZNF700,
LSM8, TARS3, RP11-346M5.1, TSLIG2, SLC68A2P, NUP85, RP5-1121H13.1, TIGD1, MED28, PAXIP1, ZNF611, RP11-196I18.3, UBE2Q2P10, MPV17L, PPP1R3C, NKAP, ZNF426, OR2A2, FRG2, RPL23AP81, STAG3L4, PHKA1P1, ZNF718, HLA-T, THAP6,
CTA-313A17.3, AS3MT, ADAM32, ZNF844, WI2-89927D4.1, NLRP8, POGLUT2P1, NPM1P6, INIP, RP11-694O4.1, RP11-46A10.6, RP11-989E6.11, RP11-38O23.4, TPH2, RP11-668G10.2, P2RX4, FAM86EP, KLB, LRRC19, GOLGA2P3Y, NOPCHAP1, NMD3P1, RO60, WDR70, EDA,
NDUFB5P1, SLFN12L, AP004289.1, ZNF37BP, FAM90A4P, DTD2, RP11-812I20.2, TMEM132D, GMFB, PCMTD1, PPBP, CHRND, HELB, ZNF627, TMEM106B, ELOA3BP, ANGPTL1, RBM44, MRPS33, CYB5R5, GOLPH3L, ZNF268, HNRNPA1P54, RNF217, PDLIM1P4,
ZNF66, RP11-690C23.5, RETREG3, FAM90A13, SLC35A3, FAM90A14, CCDC160, YIPF4, ZNF254, CTB-134H23.3, SYNJ2BP, FAM90A18, FAM90A19, EPC1, ZNF785, FAM90A9, FAM90A3, FAM90A8, ZNF813, TYRO3P, FAM90A16, TPRXL, ZBED5, FAM90A5, ITGB3BP,
LCLAT1, AKTIP, FAM124B, P2RY8, SLC28A2, CBLB, RSPO1, RP11-291L19.1, L2HGDH, U2AF1L4, RP11-829H16.2, VCPIP1, RP4-675G8.3, SFT2D2, ORC2, RP11-23J18.1, SEPHS1P1, METTL8, ZBTB8A, ASB3, DRC3, S100PBP, ZNF630, ZNF708, SKIL,
FAM47E, CA14, ZNF562, SPMIP8, RPL21P1, ZNF680, SUGT1, BTLA, CRMP1, GS1-124K5.2, TOR1AIP2, ZNF266, AP4S1, CTD-2623N2.3, SAMD9, LAMTOR3P2, ZNF16, AC006014.7, BCAP31P1, TMEM33, BBIP1, AC016691.2, PLCG2, NPM1P40, EVC2,
RAB33B, AC012512.1, SACK1A, HIF3A, RRP15, TBC1D8B, SMIM31, ZNF558, FGF10, DCUN1D1, SINHCAFP3, GGTLC3, CNTN4, RP11-624J6.2, NAALADL2, GPATCH2, PSPC1P1, LIN7C, ATM, ZNF506, FAUP1, ZNF791, OPHN1, USP8, ZNF441,
MRPL42, MYL6BP1, STAG2, ZNF721, ZNF33A, KLHL24, RPSAP36, ZNF557, CCDC54, NRSN1, ZNF561, DTX3L, RP11-434D12.1, RP11-462B18.1, ADAMTSL3, PPEF2, BLOC1S6, ZNF451, GPBP1L1, RPAP2, NDUFAF6, ENPP7P10, RP11-404P21.8, SPAST, LARP7
